# PCDHB6

Organism: Homo sapiens
Source: Harmonizome dataset Pathway Commons Protein-Protein Interactions
Set type: interacting protein
Association: protein-protein associations from low-throughput or high-throughput protein-protein interaction data
Measurement: association by data aggregation

protocadherin beta 6. This gene is a member of the protocadherin beta gene cluster, one of three related gene clusters tandemly linked on chromosome five. The gene clusters demonstrate an unusual genomic organization similar to that of B-cell and T-cell receptor gene clusters. Unlike the alpha and gamma clusters, the transcripts from these genes do not share common 3' exons. These neural cadherin-like cell adhesion proteins are integral plasma membrane proteins that most likely play a critical role in the establishment and function of specific cell-cell neural connections. Alternative splicing results in multiple transcript variants. [provided by RefSeq, Dec 2014] (NCBI Entrez Gene Database, 56130)

Genes (13):
- CSNK2A1 (casein kinase 2 alpha 1)
- CSNK2A2 (casein kinase 2 alpha 2)
- CSNK2B (casein kinase 2 beta)
- CTNND1 (catenin delta 1)
- CTNND2 (catenin delta 2)
- EGFR (epidermal growth factor receptor)
- ERBB2 (erb-b2 receptor tyrosine kinase 2)
- ERBB3 (erb-b2 receptor tyrosine kinase 3)
- ERBB4 (erb-b2 receptor tyrosine kinase 4)
- FER (FER tyrosine kinase)
- FYN (FYN proto-oncogene, Src family tyrosine kinase)
- PTPN1 (protein tyrosine phosphatase non-receptor type 1)
- SRC (SRC proto-oncogene, non-receptor tyrosine kinase)

Link: http://www.ncbi.nlm.nih.gov/gene/56130
